CHELERYTHRINE CHLORIDE
Homo sapiens, DGIdb

Targets (4):
- EHMT2 (euchromatic histone lysine methyltransferase 2): DTC
- MAPT (microtubule associated protein tau): DTC
- MAPK1 (mitogen-activated protein kinase 1): DTC
- POLB (DNA polymerase beta): DTC
